Phenotype: Clitoral hypoplasia
Species: Homo sapiens
Database: Human Phenotype Ontology gene annotations
Description: Developmental hypoplasia of the clitoris.
Identifier: HP:0000060
Synonyms: Hypoplastic clitoris; Small clitoris; Underdeveloped clit
Parent terms: is a Hypoplastic female external genitalia; is a Aplasia/Hypoplasia of the clitoris

Genes with this phenotype in their diseases (34):
- B3GLCT (beta 3-glucosyltransferase): Peters plus syndrome (OMIM:261540); Peters plus syndrome (ORPHA:709, occasional)
- CDC45 (cell division cycle 45): Ear-patella-short stature syndrome (ORPHA:2554, frequent)
- CDC6 (cell division cycle 6): Ear-patella-short stature syndrome (ORPHA:2554, frequent)
- CDT1 (chromatin licensing and DNA replication factor 1): Ear-patella-short stature syndrome (ORPHA:2554, frequent)
- DVL1 (dishevelled segment polarity protein 1): autosomal dominant Robinow syndrome 2 (OMIM:616331, 2/3); Autosomal dominant Robinow syndrome (ORPHA:3107, frequent); autosomal dominant Robinow syndrome 1 (OMIM:180700)
- DVL3 (dishevelled segment polarity protein 3): autosomal dominant Robinow syndrome 3 (OMIM:616894, 1/3); Autosomal dominant Robinow syndrome (ORPHA:3107, frequent)
- FZD2 (frizzled class receptor 2): autosomal dominant omodysplasia (OMIM:164745, 1/2); Autosomal dominant Robinow syndrome (ORPHA:3107, frequent)
- GMNN (geminin DNA replication inhibitor): Ear-patella-short stature syndrome (ORPHA:2554, frequent)
- HERC2 (HECT and RLD domain containing E3 ubiquitin protein ligase 2): Prader-Willi syndrome (OMIM:176270, frequent)
- MAGEL2 (MAGE family member L2): Prader-Willi syndrome due to paternal deletion of 15q11q13 type 2 (ORPHA:177904, frequent); Prader-Willi syndrome due to paternal deletion of 15q11q13 type 1 (ORPHA:177901, frequent); Schaaf-Yang syndrome (ORPHA:398069, frequent); 2 more
- MKRN3 (makorin ring finger protein 3): Prader-Willi syndrome (OMIM:176270, frequent)
- MKRN3-AS1 (MKRN3 antisense RNA 1): Prader-Willi syndrome (OMIM:176270, frequent)
- NDN (necdin, MAGE family member): Prader-Willi syndrome due to paternal deletion of 15q11q13 type 2 (ORPHA:177904, frequent); Prader-Willi syndrome due to paternal deletion of 15q11q13 type 1 (ORPHA:177901, frequent); Prader-Willi syndrome due to maternal uniparental disomy of chromosome 15 (ORPHA:98754, frequent)
- NPAP1 (nuclear pore associated protein 1): Prader-Willi syndrome (OMIM:176270, frequent)
- OCA2 (OCA2 melanosomal transmembrane protein): Prader-Willi syndrome due to paternal deletion of 15q11q13 type 2 (ORPHA:177904, frequent); Prader-Willi syndrome due to paternal deletion of 15q11q13 type 1 (ORPHA:177901, frequent); Prader-Willi syndrome due to maternal uniparental disomy of chromosome 15 (ORPHA:98754, frequent)
- ORC1 (origin recognition complex subunit 1): Ear-patella-short stature syndrome (ORPHA:2554, frequent)
- ORC4 (origin recognition complex subunit 4): Ear-patella-short stature syndrome (ORPHA:2554, frequent)
- ORC6 (origin recognition complex subunit 6): Ear-patella-short stature syndrome (ORPHA:2554, frequent)
- POC1A (POC1 centriolar protein A): short stature-onychodysplasia-facial dysmorphism-hypotrichosis syndrome (OMIM:614813, occasional)
- PORCN (porcupine O-acyltransferase): focal dermal hypoplasia (OMIM:305600)
- PPP2R3C (protein phosphatase 2 regulatory subunit B''gamma): gonadal dysgenesis, dysmorphic facies, retinal dystrophy, and myopathy (OMIM:618419, 4/4)
- PWAR1 (Prader Willi/Angelman region RNA 1): Prader-Willi syndrome (OMIM:176270, frequent)
- PWRN1 (Prader-Willi region non-protein coding RNA 1): Prader-Willi syndrome (OMIM:176270, frequent)
- RAB18 (RAB18, member RAS oncogene family): Micro syndrome (ORPHA:2510, frequent)
- RAB3GAP1 (RAB3 GTPase activating protein catalytic subunit 1): Micro syndrome (ORPHA:2510, frequent)
- RAB3GAP2 (RAB3 GTPase activating non-catalytic protein subunit 2): Micro syndrome (ORPHA:2510, frequent)
- ROR2 (ROR family WNT receptor 2): autosomal recessive Robinow syndrome (OMIM:268310)
- SIM1 (SIM bHLH transcription factor 1): SIM1-related Prader-Willi-like syndrome (ORPHA:398079, frequent)
- SNHG14 (small nucleolar RNA host gene 14): Prader-Willi syndrome (OMIM:176270, frequent)
- SNORD115-1 (small nucleolar RNA, C/D box 115-1): Prader-Willi syndrome (OMIM:176270, frequent)
- SNORD116-1 (small nucleolar RNA, C/D box 116-1): Prader-Willi syndrome (OMIM:176270, frequent)
- SNRPN (small nuclear ribonucleoprotein polypeptide N): Prader-Willi syndrome due to paternal deletion of 15q11q13 type 2 (ORPHA:177904, frequent); Prader-Willi syndrome due to paternal deletion of 15q11q13 type 1 (ORPHA:177901, frequent); Prader-Willi syndrome due to maternal uniparental disomy of chromosome 15 (ORPHA:98754, frequent)
- TBC1D20 (TBC1 domain family member 20): Micro syndrome (ORPHA:2510, frequent)
- WNT5A (Wnt family member 5A): Autosomal dominant Robinow syndrome (ORPHA:3107, frequent); autosomal dominant Robinow syndrome 1 (OMIM:180700)
